Transcription factor: Thap11 (THAP domain containing 11)
Species: Mus musculus
Database: TFLink, small- and large-scale evidence

Targets (1680):
1110004F10Rik, 2210016L21Rik, 2310022A10Rik, 3110001I22Rik, 4833439L19Rik, 4930558K02Rik, 9430015G10Rik, A830005F24Rik, Aacs, Aak1, Aamp, Aar2, Abcc5, Abcd4, Abce1, Abcf2, Abhd13, Abhd4, Abitram, Abl1, Ablim2, Abraxas2, Acad8, Acadvl, Acbd5,
Acly, Acp2, Acsf3, Actr1a, Adam22, Adat1, Adat3, Adck1, Adipor2, Ado, Adprm, Adrm1, Adss2, Afg1l, Agap1, Agbl5, Agfg1, Agpat5, Agtpbp1, Ahctf1, Ahcyl2, Ahdc1, Ahsa1, Aimp1, Airim,
Ak6, Akap8, Akip1, Akirin2, Alad, Aldh16a1, Alkbh3, Alkbh4, Alkbh8, Ammecr1l, Amt, Anapc10, Anapc2, Ankra2, Ankrd13b, Ankrd46, Antkmt, Ap1g1, Ap1m1, Ap2b1, Ap2m1, Ap2s1, Ap5s1, Apba3, Aph1a,
Aplf, Aqr, Arel1, Arfgap1, Arhgap19, Arhgap44, Arhgef1, Arid4b, Arid5a, Arl10, Arl14ep, Arl8b, Armc1, Armc6, Armc8, Armh3, Arpp19, Arsk, Arv1, Asb13, Asxl1, Atf6b, Atg101, Atg4a, Atg4c,
Atl3, Atp11c, Atp13a2, Atp5f1d, Atp5f1e, Atp5mc1, Atp5mc2, Atp5pf, Atp5po, Atp6v0b, Atp6v1d, Atp6v1g2, Atpaf2, Atxn7l2, Aup1, Aurka, Azi2, B3galnt2, B3galt4, B4gat1, Babam1, Banp, Bbs9, BC024978, Bcan,
Bckdk, Bcl2l12, Bcorl1, Bcs1l, Bet1, Bfar, Bicd2, Birc6, Bivm, Blm, Bms1, Bod1, Bola1, Bola3, Brca1, Brd3, Brix1, Brme1, Brms1l, Brpf1, Btbd8, Btf3l4, Btrc, Bub1b, Bub3,
C2cd3, Ca11, Cacybp, Cage1, Calcoco1, Calcrl, Calm1, Calm2, Calm3, Calr3, Cand1, Cant1, Capn15, Caprin2, Carf, Casc3, Castor2, Catspere2, Cbarp, Cbll1, Cbr4, Cbx1, Cc2d1a, Ccar2, Ccdc107,
Ccdc117, Ccdc126, Ccdc127, Ccdc146, Ccdc150, Ccdc157, Ccdc163, Ccdc18, Ccdc191, Ccdc22, Ccdc57, Ccdc77, Ccdc90b, Ccnc, Ccnjl, Ccp110, Ccpg1, Cct3, Cct4, Cct8, Cdan1, Cdc16, Cdc25a, Cdc26, Cdc34,
Cdc40, Cdc42bpg, Cdc6, Cdc7, Cdca3, Cdca5, Cdca8, Cdip1, Cdipt, Cdiptos, Cdk12, Cdk19, Cdk5, Cdk5rap1, Cdk8, Cdk9, Cebpz, Cenpt, Cenpu, Cenpx, Cep104, Cep128, Cep162, Cep164, Cep170,
Cep290, Cep57l1, Cep97, Cert1, Cfap298, Cfap61, Cfap97, Cfdp1, Chac2, Chchd3, Chchd4, Chchd6, Chek2, Cherp, Chfr, Chmp2a, Chmp4b, Chmp7, Chordc1, Ciao1, Ciao2a, Ciao3, Cic, Cilk1, Cinp,
Cipc, Clasp1, Clcn4, Clcn7, Cldn12, Cldnd1, Clec16a, Clhc1, Clint1, Cln8, Clp1, Clpb, Clpp, Cmas, Cmss1, Cnih4, Cnot1, Cnot10, Cnot4, Cnot8, Cnpy3, Cnst, Cntd1, Coa3, Cog2,
Cog6, Cog7, Cog8, Commd5, Commd9, Copb2, Cope, Cops4, Cops5, Cops7a, Cops7b, Cops8, Cops9, Cox11, Cox7a2, Cpap, Cpeb3, Cpox, Cpsf1, Creb3, Crebl2, Creld1, Crnkl1, Crtc2, Cryzl1,
Csnk2a1, Csnk2b, Cspp1, Csrnp2, Ctdp1, Ctif, Ctns, Ctu1, Cul4a, Cwc22, Cyb561d2, Cyb5d1, Cycs, Czib, Daam1, Dad1, Dazap1, Dbnl, Dcaf1, Dcaf10, Dcaf17, Dcakd, Dcp1a, Dcps, Dctn2,
Dcun1d2, Dcun1d4, Dda1, Ddb1, Ddhd2, Ddost, Ddx18, Ddx19a, Ddx23, Ddx25, Ddx31, Ddx39a, Ddx46, Ddx47, Ddx49, Ddx50, Ddx56, Def8, Dennd6b, Depdc5, Desi2, Dffa, Dffb, Dgat1, Dguok,
Dhodh, Dhx30, Dhx33, Dhx38, Dhx8, Dido1, Dimt1, Dis3, Dmac1, Dmap1, Dnaja3, Dnajc12, Dnajc17, Dnajc18, Dnajc19, Dnajc24, Dnajc7, Dnhd1, Dnm1, Dnm1l, Dnttip2, Dock4, Dpf1, Dph7, Dpm3,
Dpy19l4, Dpysl5, Drg1, Drg2, Drosha, Dstyk, Dtwd1, Dtx2, Dtymk, Dus1l, Dusp12, Dux, Dym, Dync1h1, Dync1i2, Dync1li1, Dync2li1, Dzank1, Eapp, Ecd, Edc4, Edem2, Edem3, Eef1akmt2, Eef1akmt3,
Efcab9, Ehmt1, Eif2b1, Eif2b4, Eif2s2, Eif3c, Eif3e, Eif3g, Eif4a1, Eif4a3, Eif4e, Eif5, Eif5a2, Eif5b, Elmod3, Eloc, Elp1, Elp6, Eml6, Emsy, Entrep3, Eny2, Epc1, Eps15, Ercc1,
Ercc6l2, Erh, Eri3, Erp44, Esco2, Espl1, Etfbkmt, Etfdh, Ewsr1, Exo1, Exo5, Exoc2, Exoc4, Exoc8, Exosc1, Exosc4, Extl2, Faf1, Faf2, Fam120c, Fam149b, Fam168a, Fam185a, Fam193a, Fam222a,
Fam227b, Fam229b, Fam234b, Fam53c, Fam78a, Fam8a1, Fancg, Farsa, Fastkd1, Fbf1, Fbxl19, Fbxl9, Fbxo27, Fbxo46, Fbxo48, Fbxo9, Fbxw11, Fbxw8, Fbxw9, Fcf1, Fcsk, Fdps, Fdx2, Fem1a, Fen1,
Fgd6, Fgfr1, Fibp, Fis1, Fkbp4, Fkbp6, Fmc1, Foxa3, Foxj3, Foxo4, Frg2f1, Fsd1, Fto, Fxr1, Fyco1, Fyttd1, Gab1, Galm, Gatb, Gdap1, Gemin6, Gen1, Gfus, Ggps1, Gid4,
Gin1, Ginm1, Gins3, Gins4, Glipr2, Glo1, Glod4, Gm10715, Gm10717, Gm10719, Gm10720, Gm10722, Gm11168, Gm20390, Gm20458, Gm21738, Gm21974, Gm21985, Gm26620, Gm26920, Gm26938, Gm26965, Gm28557, Gm29394, Gm29427,
Gm42878, Gm43720, Gm43738, Gm5113, Gm5447, Gm7008, Gmppa, Gmpr2, Gnl3, Golga1, Golga3, Golga7, Gosr1, Got2, Gpaa1, Gpank1, Gpatch8, Gpbp1l1, Gpc2, Gpd1l, Gpkow, Gpr108, Gpt2, Grcc10, Grk4,
Grk5, Grpel2, Gsk3a, Gspt1, Gstcd, Gstz1, Gtf2h3, Gtf2h4, Gtf2i, Gtf3c3, Gtf3c4, Gtf3c5, Gtf3c6, Gtpbp2, Gtpbp8, Gtse1, Gucd1, H13, H1f4, H3-3a, H4c1, Hace1, Hars1, Hars2, Haus1,
Haus6, Hbp1, Hcfc1r1, Hdac8, Hdhd5, Hdlbp, Helq, Hemk1, Hepacam2, Herc3, Hexim1, Hexim2, Hibch, Higd2a, Hikeshi, Hirip3, Hjurp, Hmbox1, Hmgb1, Hnrnph3, Hnrnpm, Hp1bp3, Hpgd, Hsbp1, Hscb,
Hsd17b4, Hsp90b1, Hspa13, Hspa4, Hspa8, Hspd1, Hspe1, Hsph1, Htra2, Hus1, Ice1, Ifrd1, Ifrd2, Ift20, Ift46, Ift52, Ift54, Ift70a1, Ift70b, Ift88, Iftap, Ighmbp2, Igsf9, Ilk, Impa2,
Ing1, Ing3, Ino80e, Inpp5b, Inpp5f, Insr, Ints1, Ints12, Ints9, Invs, Ipo13, Ipo7, Ipo8, Iqcc, Iqgap3, Irf3, Iscu, Isg20l2, Itga8, Itpr1, Itsn1, Jarid2, Jmjd4, Josd2, Jtb,
Kansl1, Kansl3, Kat2a, Katnal1, Kbtbd6, Kbtbd7, Kbtbd8, Kcnab2, Kcnn3, Kctd17, Kctd21, Kctd5, Kdm1a, Kiaa0100, Kiaa0895, Kif13b, Kif2c, Kif3c, Kif5c, Klhdc3, Klhdc4, Klhl20, Klhl24, Klhl28, Kmt2b,
Kmt2d, Kmt5b, Knl1, Kpna2, Kpna3, Krabd3, Krr1, Ksr1, L3mbtl2, Lamp1, Lamtor2, Lars1, Lcorl, Ldah, Lemd1, Letm1, Lig1, Lig4, Llgl1, Lman2, Lmbrd2, Lmnb2, Lmtk3, Lonp1, Lrrc45,
Lrrc47, Lrrc49, Lrrc51, Lrrc59, Lrwd1, Lsm10, Lsm14a, Lta4h, Lztr1, M6pr, Macrod1, Mad2l1, Madd, Maf1, Mamstr, Man1b1, Man2c1, Map2k5, Map2k6, Map3k10, Mapkapk5, Marchf5, Mars1, Mau2, Max,
Mcm3, Mcm3ap, Mcoln1, Mcph1, Mdm4, Mdn1, Mdp1, Mea1, Med11, Med17, Med27, Med4, Med9, Mei4, Men1, Mepce, Metap2, Mettl1, Mettl18, Mettl25b, Mettl26, Mettl8, Mex3a, Mfn2, Mfsd1,
Mfsd11, Mib2, Mims1, Mindy1, Mis18a, Mitf, Mlec, Mmachc, Mocs1, Mon1a, Morc2a, Morf4l1, Mpi, Mrm3, Mrnip, Mrpl1, Mrpl11, Mrpl12, Mrpl13, Mrpl15, Mrpl17, Mrpl19, Mrpl21, Mrpl24, Mrpl32,
Mrpl34, Mrpl42, Mrpl44, Mrpl50, Mrpl9, Mrps10, Mrps18c, Mrps2, Mrps22, Mrps25, Mrps27, Mrps28, Mrps31, Mrps33, Msh4, Mtbp, Mtf2, Mtg1, Mtmr6, Mtnd1, Mtnd2, Mtnd5, Mtnd6, Mtr, Mtrf1,
Mttp, Mul1, Mutyh, Mvb12a, Mxi1, Myg1, Myl6b, Mynn, Myo1e, Myorg, Mzf1, N4bp2l2, Naa12, Naa35, Naa38, Nabp1, Napb, Nasp, Nat10, Nbr1, Ncbp2, Ncbp2as2, Ncbp3, Ncln, Ndc1,
Ndor1, Ndrg3, Ndufa3, Ndufa9, Ndufaf3, Ndufaf4, Ndufaf7, Ndufb7, Ndufb8, Ndufs6, Ndufs7, Ndufv1, Nedd8, Neil1, Nek4, Nfat5, Nfkbib, Nfkbil1, Nfs1, Nfxl1, Nicn1, Nif3l1, Nip7, Nkapd1, Nkiras1,
Nkiras2, Nle1, Nme1, Nmt1, Nob1, Nomo1, Nop10, Nop14, Nop16, Nop2, Nosip, Nphp4, Npl, Nprl2, Nr1d1, Nr1h3, Nr6a1, Nrde2, Nsd3, Nsfl1c, Nsl1, Nsun2, Nsun3, Nt5c3, Ntan1,
Nthl1, Nudt13, Nudt21, Nup107, Nup133, Nup153, Nup205, Nup42, Nup54, Nup58, Nup88, Nutf2, Nxf1, Odr4, Ogfod1, Opa1, Ormdl3, Otud4, Pa2g4, Pabpc1, Pacc1, Pacrg, Pafah1b1, Pafah2, Pank3,
Papola, Paqr6, Park7, Parp6, Pask, Paxbp1, Pbld1, Pbld2, Pbrm1, Pcbp2, Pcf11, Pcgf6, Pcid2, Pcm1, Pcnp, Pdcd10, Pde4dip, Pde6d, Pdia5, Peli1, Pemt, Pex12, Pex13, Pex26, Pex3,
Pfdn5, Pfdn6, Pfkfb2, Pfn4, Pgm2l1, Pgm3, Phactr4, Phb1, Phf12, Phf13, Phf23, Phlpp1, Phrf1, Pierce2, Pigc, Pigo, Pigq, Pigu, Pih1d1, Pih1d2, Plaa, Plagl1, Pld3, Plekha1, Plekhg4,
Plekhj1, Pnkd, Poglut2, Polk, Polq, Polr1a, Polr1b, Polr1h, Polr1has, Polr2j, Polr3c, Polr3f, Polrmt, Pomt1, Pop1, Pop7, Pou5f1, Ppcdc, Ppib, Ppig, Ppil2, Ppil3, Ppil4, Ppme1, Ppp1r12b,
Ppp1r12c, Ppp1r13l, Ppp1r14b, Ppp1r3c, Ppp1r7, Ppp1r8, Ppp2r3c, Ppp2r5b, Ppp4r3b, Ppp6c, Pprc1, Pradc1, Praf2, Prcc, Prdm15, Prim1, Prkab2, Prkci, Prkn, Prmt5, Prmt6, Prorp, Prpf19, Prpf31, Prpf4,
Prpsap1, Prrg2, Psenen, Psma2, Psmb2, Psmb3, Psmc3, Psmc4, Psmd10, Psmd11, Psmd12, Psmd2, Psmd4, Psmd6, Psme3ip1, Psmg1, Psmg3, Psph, Ptcd2, Ptcd3, Ptdss2, Ptov1, Ptp4a1, Ptpn23, Puf60,
Pum3, Purg, Pus10, Pus3, Qrich1, Qtrt2, R3hcc1l, R3hdm1, Rab1a, Rab1b, Rab29, Rab30, Rab33b, Rab3c, Rab3gap2, Rab5c, Rab8b, Rabac1, Rabggta, Rabl6, Rad1, Rad17, Rad18, Rad23a, Rad51,
Rad54l2, Ralbp1, Ralgapa2, Ranbp10, Rangap1, Rapgef6, Rbak, Rbbp9, Rbck1, Rbl2, Rbm17, Rbm25, Rbm34, Rbm38, Rbm45, Rbm6, Rbsn, Rdh10, Rdh11, Rdh13, Rdh14, Retsat, Rexo2, Rexo4, Rfc4,
Rfesd, Rfx1, Rhbdd2, Rhbdd3, Ric8b, Rida, Rint1, Riox2, Rnaseh2a, Rnaseh2c, Rnf10, Rnf115, Rnf121, Rnf130, Rnf185, Rnf216, Rnf44, Rnf6, Rnmt, Ro60, Romo1, Rpain, Rpgrip1l, Rpia, Rpl10,
Rpl13, Rpl14, Rpl15, Rpl18, Rpl18a, Rpl23a, Rpl3, Rpl36, Rpl37, Rpl5, Rpl6, Rpl7, Rpl7l1, Rpl8, Rplp2, Rpp21, Rpp30, Rps13, Rps17, Rps19bp1, Rps20, Rps23, Rps26, Rps27a, Rps27l,
Rps3, Rps3a1, Rps6kb2, Rps6kc1, Rps7, Rps9, Rptor, Rrp1, Rrp36, Rrp8, Rrs1, Rsbn1, Rspry1, Rtf2, Rubcn, Rwdd2a, Saal1, Safb, Safb2, Samd12, Samd13, Sap30, Sar1b, Sart3, Saysd1,
Scaf1, Scamp3, Scamp4, Scarb1, Sco1, Scrib, Sdccag8, Sdha, Sdhaf3, Sec11c, Sec24a, Sec24c, Sec61a1, Sel1l, Selenoi, Selenos, Sem1, Septin2, Serbp1, Serpini1, Sesn1, Sesn2, Setd1a, Setd5, Setmar,
Sf3a2, Sf3a3, Sf3b2, Sfi1, Sfxn5, Sgf29, Sgsm3, Sh2b1, Sh3bgrl2, Sh3gl1, Sharpin, Shmt2, Shpk, Shroom3, Sipa1l3, Sirt2, Sirt4, Skic3, Skic8, Skp2, Slc12a6, Slc19a1, Slc25a17, Slc25a19, Slc25a4,
Slc27a4, Slc30a7, Slc31a1, Slc31a2, Slc33a1, Slc35b2, Slc35b3, Slc35b4, Slc35e2, Slc37a3, Slc38a6, Slc38a7, Slc38a9, Slc39a13, Slc39a9, Slc3a2, Slc4a1ap, Slc4a2, Slc9a1, Slc9a8, Slc9d1, Smarcal1, Smarcc1, Smarcd1, Smcr8,
Smg5, Smg7, Smg8, Smim11, Smim12, Smim13, Smim17, Smim30, Smim33, Smndc1, Smpd3, Smu1, Snap47, Snapc3, Snapc5, Snapin, Snhg16, Snrpa, Snrpd1, Snrpd3, Snrpe, Snupn, Snw1, Snx1, Snx14,
Snx16, Snx17, Snx27, Snx3, Snx8, Spc25, Spcs2, Spdye4b, Specc1, Spg11, Sphk2, Sprtn, Spryd3, Srcap, Srcin1, Srd5a1, Srfbp1, Srp19, Srp68, Srprb, Srrm2, Srrm3, Srsf1, Srsf11, Srsf2,
Ssna1, Ssr2, Ssr3, Ssrp1, Ssu72, St13, St3gal2, Stag3, Stau1, Stk10, Stk25, Stk31, Stmn1, Stoml2, Stradb, Stx16, Stx4a, Stxbp4, Sub1, Suclg1, Suco, Sugp1, Sugp2, Sumf2, Supt7l,
Supv3l1, Sv2c, Swt1, Sympk, Synj2bp, Sys1, Syt3, Tab1, Tacc3, Taco1, Taf5l, Taf6, Taf8, Taf9, Tarbp2, Tardbp, Tasor2, Tatdn3, Tbc1d15, Tbc1d19, Tbc1d7, Tbc1d9, Tbck, Tbpl1, Tbrg4,
Tbx6, Tceanc2, Tcf25, Tcf4, Tcof1, Tcp11, Tdrd12, Tecpr2, Tefm, Terf2, Tex19.1, Tfb2m, Tfeb, Tfip11, Tfpi, Tfpt, Tha1, Thap1, Thap11, Thap2, Them4, Thg1l, Thoc1, Thoc3, Thoc6,
Thrap3, Thtpa, Thumpd1, Thyn1, Tia1, Tial1, Timm10, Timm13, Timm21, Timm22, Tlcd2, Tle4, Tln1, Tm9sf1, Tmbim4, Tmco1, Tmed4, Tmed5, Tmed9, Tmem101, Tmem102, Tmem11, Tmem115, Tmem127, Tmem129,
Tmem147, Tmem150a, Tmem161a, Tmem167b, Tmem203, Tmem208, Tmem214, Tmem222, Tmem223, Tmem245, Tmem258, Tmem33, Tmem40, Tmem43, Tmem59, Tmem63b, Tmem74, Tmem79, Tmod3, Tmtc3, Tmub1, Tnfaip1, Tnfrsf9, Toe1, Togaram1,
Tomm20, Tomm22, Tomm7, Top3a, Tor1aip1, Tor1aip2, Tor2a, Tpr, Traf7, Trak2, Trap1, Trappc13, Trappc2b, Trappc3, Trim23, Trim32, Trim41, Trim45, Trim52, Trip4, Trmt10a, Trmt10b, Trmt1l, Trmt5, Trp53,
Trp53rkb, Trpc4ap, Trpm8, Trub1, Tsc2, Tsnax, Tsnaxip1, Tspyl1, Tssc4, Ttbk2, Ttc1, Ttc13, Ttc14, Ttc4, Tti2, Ttll4, Tuba3a, Tube1, Tubgcp2, Tufm, Txlna, Txlng, Txndc12, Txndc15, Txndc9,
Txnl4a, Txnl4b, Tyms, Tzmp1, U2af1l4, Uba1, Ubac1, Ubald1, Ubap2, Ube2d1, Ube2h, Ube2j2, Ube2n, Ube2q1, Ube2z, Ube4b, Ubl3, Ubl7, Ubqln4, Ubr2, Ubr4, Ubxn11, Ubxn4, Ubxn7, Ubxn8,
Uchl5, Uckl1, Ufsp2, Unk, Upp1, Uqcc3, Uqcc4, Uqcr10, Uqcrc2, Urb2, Usp30, Usp35, Usp40, Usp48, Usp5, Uspl1, Utp11, Utp15, Vamp1, Vangl1, Vcpip1, Vdac3, Vezt, Vipas39, Vkorc1,
Vps25, Vps28, Vps33a, Vps41, Vps45, Vps4a, Vps50, Vps51, Vrk1, Vrk3, Vti1b, Wapl, Wars1, Wasf1, Washc2, Washc4, Wasl, Wbp2, Wdcp, Wdfy1, Wdfy2, Wdpcp, Wdr12, Wdr25, Wdr36,
Wdr4, Wdr45, Wdr45b, Wdr46, Wdr59, Wdr70, Wdr75, Wdtc1, Wnk1, Wrap53, Wrap73, Wrn, Wrnip1, Wtap, Wwox, Xndc1, Xntrpc, Xpnpep3, Xpot, Xrn1, Xrra1, Xtbd1, Xxylt1, Yars2, Yes1,
Yju2, Ylpm1, Ywhag, Zap70, Zbed6, Zbtb20, Zbtb40, Zbtb45, Zbtb7a, Zbtb8b, Zc3h11a, Zc3h15, Zc3h18, Zc4h2, Zcchc4, Zcchc7, Zcchc8, Zcchc9, Zcwpw1, Zdhhc16, Zfas1, Zfc3h1, Zfhx2, Zfp1, Zfp109,
Zfp110, Zfp111, Zfp112, Zfp114, Zfp12, Zfp128, Zfp13, Zfp142, Zfp146, Zfp169, Zfp174, Zfp180, Zfp184, Zfp189, Zfp2, Zfp219, Zfp235, Zfp24, Zfp251, Zfp260, Zfp263, Zfp277, Zfp28, Zfp286, Zfp334,
Zfp354a, Zfp354b, Zfp354c, Zfp369, Zfp383, Zfp398, Zfp41, Zfp418, Zfp420, Zfp444, Zfp446, Zfp451, Zfp457, Zfp46, Zfp473, Zfp511, Zfp513, Zfp551, Zfp560, Zfp566, Zfp568, Zfp583, Zfp60, Zfp606, Zfp607b,
Zfp62, Zfp637, Zfp646, Zfp652, Zfp661, Zfp668, Zfp672, Zfp691, Zfp692, Zfp708, Zfp712, Zfp729a, Zfp738, Zfp74, Zfp748, Zfp768, Zfp770, Zfp773, Zfp787, Zfp790, Zfp84, Zfp87, Zfp874a, Zfp879, Zfp90,
Zfp91, Zfp93, Zfp933, Zfp94, Zfp940, Zfp949, Zfp954, Zfpl1, Zfr, Zfyve1, Zfyve19, Zfyve28, Zhx1, Zik1, Zim1, Zkscan1, Zkscan3, Zkscan5, Zmat5, Zmym6, Znfx1, Zpbp, Zranb3, Zscan12, Zscan2,
Zscan20, Zscan22, Zscan25, Zswim9, Zw10
